microRNA set: mir-196
Species: Gallus gallus
Database: miEAA, miRBase Family precursor

microRNAs (5):
- gga-mir-196-1
- gga-mir-196-2
- gga-mir-196-3
- gga-mir-196-4
- gga-mir-196-5
